Aeromonas dhakensis: curated Gene Ontology annotations
Source: UniProt-GOA
Evidence codes: IDA direct assay; IMP mutant phenotype; IPI physical interaction

glycolytic process (biological process, GO:0006096)
- eno (Enolase): involved in, IMP PMID:19270100

symbiont-mediated evasion of host immune response (biological process, GO:0042783)
- eno: involved in, IDA (positively regulates symbiont-mediated activation of host plasminogen) in interaction with taxon 9606 PMID:19270100

phosphopyruvate hydratase activity (molecular function, GO:0004634)
- eno: enables, IMP PMID:19270100

protease binding (molecular function, GO:0002020)
- eno: enables, IPI with UniProtKB:P00747 (part of symbiont-mediated evasion of host immune response) PMID:19270100
